Set: Abnormal Macrophage Physiology MP:0002451
Species: Mus musculus
Database: Enrichr library MGI Mammalian Phenotype Level 4 2024
Set type: genes associated with a phenotype
Resource: http://www.informatics.jax.org/

Genes (197):
Abcg1, Adgre1, Adora2b, Ahr, Anpep, Arg1, Arhgef2, Atg16l1, B3gnt2, Bag4, Bcl3, Birc3, Bmal1, Btk, C9orf72, Capg, Cav1, Ccbe1, CCL13, Ccr1, Ccr6, Cd14, Cd200, Cd200r1, Cd81,
Cebpb, Cgas, Clec4n, Clec7a, Cln3, Cnn2, Cnpy3, Cnr2, Cspg4, Ctnnb1, Cuedc2, Cybb, Ddx46, Dgkz, Dusp4, Eif2ak4, Elf4, Ero1a, F3, Fads2, Fcer1g, FCGR1A, Fes, Flt3, Fos,
Fyn, Gpr65, Gpr68, Grn, Hck, Hnrnpd, Hspb1, Hvcn1, Ido1, Ier3, Ifnar1, Ifnar2, Ifnb1, Ifng, Il12b, Il13, Il13ra2, Il18, Il1b, Il1r2, Il23a, Il31ra, Il4ra, Il6, Irak2,
Irak4, Irf1, Itgam, Itgb3, Lgals3, Lgmn, Limd1, Ltb4r1, Ly96, Lyn, Marcksl1, Marco, Mavs, Mcoln1, MIR146A, Mir511, Mlkl, Mmp12, Mmp7, Mrc1, Ms4a7, Msr1, Mst1, Mst1r, Myd88,
Myo9b, Nceh1, Ncf1, Nek7, Nfe2l2, Nfkb1, Nfkbia, Nlrc4, Nlrp3, Nlrx1, Nod1, Nos2, Npy1r, Orai2, P2rx4, P2rx7, P2ry6, Parp1, Pctp, Pglyrp2, Pik3cg, Pla2g15, Pla2g4a, Pla2g5, Plau,
Plaur, Plgrkt, Pon2, Ptger4, Ptgs2, Ptk2b, Ptx3, Pycard, Qprt, Rab20, Rag2, Rap1a, Rel, Relb, Retnlb, Rnf128, Zfp36, Rora, Rubcn, Cd36, Sectm1b, Selenok, Sertad2, Sftpd, Sgms2,
Spp1, Sh3bp2, Siglece, Sirpa, Slamf1, Slc29a3, Slc2a6, Slc30a2, Slc37a2, Slc40a1, Slc7a11, Slpi, Snx8, Socs1, Socs2, Stat1, Stat3, Stat6, Sting1, Tank, Tbk1, Tcirg1, Tgfb2, Tia1, Ticam1,
Timd4, Tirap, Tlr1, Tlr2, Tlr3, Tlr4, Tlr5, Tlr6, Tlr7, Tlr9, Tnf, Tnfrsf1a, Lcp1, Traf6, Trpm2, Ube2n, Ucp2, Unc93b1, Usp15, Vdr, Vsig4, Ythdf3
